Organism: Mus musculus
Source: Gene Ontology annotations
Aspect: molecular function
Evidence codes: IBA biological aspect of ancestor; IEA electronic annotation; ISO sequence orthology; ISS sequence or structural similarity

Genes annotated directly (2):
- Il18r1 (interleukin 18 receptor 1): enables, ISS; IEA; ISO
- Il18bp (interleukin 18 binding protein): enables, IEA; ISS; IBA; ISO

GO term: interleukin-18 binding
Binding to interleukin-18.
Identifier: GO:0042007
Synonyms: IL-18 binding
Parent terms: is a cytokine binding
